Gene set: Raji
Species: Homo sapiens
Database: Enrichr library DepMap CRISPR GeneDependency CellLines 2023
Set type: genes whose CRISPR knockout reduces the fitness of a cancer cell line
Resource: https://depmap.org/

Genes (467):
AARS2 ABHD15 ACACA ACSL4 ADSS2 AGAP2 AIFM1 AK2 ALAS1 ALDH18A1 ALG5 ALG8 AP1G2 ARF6 ARMC10 ARTN ASH2L ATIC ATP1B3 ATP2B1 ATXN10 ATXN2 ATXN2L AURKAIP1 BCL6
BCS1L BET1 BLOC1S3 BRCA2 BRD2 BRWD1 BTAF1 C1QBP C9orf78 CABP4 CACNA1G CAD CASC3 CBFB CCDC12 CCDC181 CCDC93 CCNB1IP1 CCNC CCND3 CD276 CD2BP2 CD300C CDIN1 CDK6
CDKN2AIP CDS2 CEND1 CENPP CEP152 CEP350 CEP57 CEPT1 CFDP1 CHKA CHM CHUK CILP2 CIP2A CISD3 CITED4 CKS2 COA3 COA5 COG4 COIL COMMD1 COMMD5 COQ2 CORO6
COX10 COX4I1 COX5B COXFA4 CPOX CTAGE1 CTC1 CTRB2 CTSS CTXN1 CWC25 CWF19L1 CXXC1 CYB561A3 CYB5B CYC1 DENND4A DERL1 DERL2 DHODH DHX35 DICER1 DIP2B DLST DNAJA1
DNAJB1 DNLZ DOLK DOT1L DPH6 DPM1 DPM3 DPY30 DRAP1 DROSHA DVL1 EBF1 EEFSEC EFR3A EGLN2 EHBP1L1 EHMT2 ELOF1 EMC4 EP300 EPOP ERAL1 EXOC8 EZH2 FAHD2B
FAM186B FAM50A FARS2 FBXO11 FDFT1 FIS1 FLCN FNIP1 FOXK1 FOXO1 FPGS G6PD GABPB2 GADD45GIP1 GALP GAPVD1 GART GATB GCLC GCSH GFM1 GIGYF2 GLS GMNN GNE
GOLGA6D GOLGA8R GPATCH1 GPR137C GSDMA H1-2 H2AC21 H2AC7 HEATR3 HEMK2 HNRNPA0 HNRNPA1 HSD17B10 HSD17B12 IDH3A IKBKB IKBKG IMMT INTS14 INTS15 IPPK ISCA1 ISM2 ITPK1 JADE2
JMJD6 JMY JTB KAT7 KCNK7 KDSR KHDC4 KIF14 KLF17 KMT5B KRABD5 KRAS KRTAP5-1 KRTAP5-3 KRTAP9-6 LAGE3 LAMTOR1 LAMTOR4 LARS2 LCE1B LCE3C LELP1 LENG1 LENG8 LEO1
LGALS9 LIAS LIN54 LMNA LRRC37B LSM12 LYRM2 MANF MAP3K11 MARCHF4 MARCHF5 MATR3 MBNL1 MBTPS2 MCMBP MED10 MED15 MED16 MED19 MED23 MED24 MED25 MED7 MEF2B MEN1
METTL17 MEX3A MGAT1 MIOS MMACHC MRE11 MRPL11 MRPL12 MRPL13 MRPL14 MRPL16 MRPL17 MRPL18 MRPL19 MRPL2 MRPL22 MRPL23 MRPL28 MRPL3 MRPL30 MRPL46 MRPL47 MRPL48 MRPL50 MRPL51
MRPS15 MRPS25 MRPS26 MRPS30 MRPS35 MT2A MTFMT MTHFD1 MXRA7 MYBL1 MYCBPAP MZT2A NAA30 NAA35 NAMPT NCKAP1L NDUFA13 NDUFA2 NDUFS2 NDUFS7 NFE2L3 NIPBL NMNAT1 NSMCE2 OR4C46
OR5A2 OR5K4 OR7G2 OR8A1 ORC2 ORC3 OS9 PALB2 PARS2 PAX5 PAXIP1 PCNP PDCL PDSS1 PEDS1 PEX1 PFAS PHC1 PHF12 PHGR1 PIK3R4 PIN4 PLEKHN1 PNISR PNKP
POLR1G POT1 POU2AF1 POU2F2 PPA2 PPCS PPIH PPM1D PRAM1 PRAMEF18 PRCC PRKCSH PRKRIP1 PRPF39 PRUNE1 PSME3 PSMG1 PSTK PTBP1 PTDSS1 QRSL1 RAB10 RAB18 RAB35 RAB6A
RAB7A RABIF RABL2A RARS2 RBM12 RBM18 RBSN RELA REV3L RFK RGP1 RHOA RING1 RNF40 RPIA RPP25L RRAGA RRAGC RSPH9 RTN4R RTRAF RUNX3 SAP130 SDHA SDHAF2
SDHB SECISBP2 SEPHS2 SEPSECS SERF2 SERINC4 SFTA2 SH3GL1 SHISA5 SHOC2 SINHCAF SKIC2 SKIC3 SLC15A3 SLC16A1 SLC16A11 SLC20A1 SLC25A51 SLC29A2 SLC35A2 SLC38A1 SLC3A2 SLC4A7 SLC7A1 SLC7A5
SLTM SLX4 SMARCA4 SMARCD1 SNRNP48 SNRPA SOX15 SPATA31A7 SPCS1 SPPL2A SREBF1 SRM SSBP1 STAG2 STARD7 STEEP1 STK11 STN1 SUZ12 SVBP SYT7 TACC1 TADA1 TADA3 TAF11
TAF13 TAF1D TAF3 TAF4 TAF5L TCTA TEFM TGFBR3L TGIF2 TMEM41B TMEM92 TNRC6A TOMM5 TOMM70 TOR2A TOX4 TPK1 TRAPPC2L TRIM28 TRIM46 TRMT10C TRMT6 TRMT61A TSC22D2 TSEN34
TTC7A UBE2J2 UBE2V1 UBE2Z UCHL5 UGP2 UMPS UQCRQ UROS USE1 USP1 USP17L10 UTP14A UXS1 VMA21 VPS16 VPS29 VPS39 VPS45 VPS52 VPS53 VPS54 WAC WAPL WARS2
WDR4 WDR48 WDR59 XPC XRCC2 YJEFN3 YPEL1 ZC3H10 ZFAND5 ZFP69 ZMYND8 ZNF217 ZNF468 ZNF479 ZNF593 ZNF91 ZNHIT1
